Organism: Candida tropicalis MYA-3404
Source: Gene Ontology annotations
Aspect: biological process
Evidence codes: IEA electronic annotation

Genes annotated directly (2):
- PDE2 (3',5'-cyclic-nucleotide phosphodiesterase): acts upstream of or within, IEA
- BCY1 (cAMP-dependent protein kinase regulatory subunit): acts upstream of or within, IEA

Further genes annotated to more specific terms (210):
ADR1, AFT2, AHR1, ALO1, APM1, ARC40, ARP2, ASC1, ASH1, ATG1, BIG1, BNA4, BNI1, BNI4, BRE1, BRG1, CAS4, CAT1, CBK1, CCT8, CDC14, CDC19, CDC39, CDC5, CDS1,
CEK1, CEK2, CHO1, CHT2, CLA4, CMP1, CNB1, CPH1, CPP1, CRZ1, CSC25, CSI2, CSR1, CST20, CTRG_00217, CTRG_00600, CTRG_00809, CTRG_01371, CTRG_01783, CTRG_02226, CTRG_02408, CTRG_02518, CTRG_02554, CTRG_02770, CTRG_03079,
CTRG_03139, CTRG_03141, CTRG_03152, CTRG_03204, CTRG_03278, CTRG_03885, CTRG_04074, CTRG_04096, CTRG_04475, CTRG_04767, CTRG_05102, CTRG_05175, CTRG_05438, CTRG_05447, CTRG_05586, CTRG_05905, CYR1, CZF1, DAC1, DCK1, DCK2, DDR48, DIP2, DSE1, ECM25,
ECM29, ECM4, EDC3, ERG1, ERG13, ERG5, ESC4, ESS1, FAB1, FCR1, FCY2, FET33, FGR10, FGR12, FGR15, FGR16, FGR2, FGR23, FGR27, FGR29, FGR3, FGR32, FGR34, FGR39, FGR41,
FGR47, FTR1, GAL10, GCN2, GCN4, GIR2, GLN3, GOA1, GPA2, GPI7, GPR1, GTR1, GUP1, HDA1, HEX3, HGT12, HSL1, HST7, HYM1, IAH1, IPT1, IRS4, KAR3, KEM1, KIC1,
KIP4, KRE5, MAL2, MBF1, MDS3, MEP2, MHP1, MKC1, MNN2, MOB2, MP65, MRP2, MYO5, NDH51, NIK1, NOC2, NRG1, OCH1, OLE1, PEP7, PEP8, PES1, PGA26, PHHB, PHO4,
PIN4, PLD1, PMT1, PMT6, POB3, POP2, PSD1, PSD2, PTC8, RAP1, RAS2, RAV2, RCK2, RDI1, RFG1, RHB1, RIM101, RIM8, RIM9, RNR1, RPL16A, RSR1, SCH9, SEF1, SET3,
SHA3, SHE3, SIN3, SIT4, SKN7, SMC5, SNF4, SNF5, SNQ2, SNT1, SOG2, SPT5, SPT6, SRR1, SSK1, STE13, STE23, SUR7, TFG1, TOP2, TPI1, TPK2, TPS2, TSC2, UBR1,
UME6, VID27, VMA7, VPS34, VPS41, VPS52, VRP1, WAL1, YTM1, ZCF11

GO term: response to starvation
Any process that results in a change in state or activity of a cell or an organism (in terms of movement, secretion, enzyme production, gene expression, etc.) as a result of a starvation stimulus, deprivation of nourishment.
Identifier: GO:0042594
Parent terms: is a response to stress; is a response to nutrient levels
Child terms with annotated genes: cellular response to starvation (202); filamentous growth of a population of unicellular organisms in response to starvation (186); response to metal ion starvation (1); response to amino acid starvation (2)
